GO term: growth hormone receptor complex
Species: Canis lupus familiaris
Database: Gene Ontology annotations
Description: A receptor complex that consists of two identical subunits and binds growth hormone.
Identifier: GO:0070195
Parent terms: is a signaling receptor complex
Aspect: cellular component
Evidence codes: IBA biological aspect of ancestor; IEA electronic annotation

Genes annotated directly (3):
- CSF2RA (colony stimulating factor 2 receptor subunit alpha): part of, IBA
- GHR (growth hormone receptor): part of, IEA; IBA
- LOC100686341 (granulocyte-macrophage colony-stimulating factor receptor subunit alpha-like): part of, IBA
